# L-arginine transmembrane transport

Organism: Escherichia coli K-12
Source: Gene Ontology annotations
Aspect: biological process
Evidence codes: IEA electronic annotation; IEP expression pattern; IMP mutant phenotype

The directed movement of L-arginine across a membrane.

Genes annotated directly (2):
- artJ (L-arginine ABC transporter periplasmic binding protein): acts upstream of or within, IMP PMID:8801422
- argO (L-arginine exporter): acts upstream of or within, IEP PMID:15150242; IMP PMID:15150242 | involved in, IEA

Further genes annotated to more specific terms (4):
artI, artM, artP, artQ

Identifier: GO:1903826
Parent terms: is a L-alpha-amino acid transmembrane transport; is a basic amino acid transmembrane transport
Child terms with annotated genes: L-arginine import across plasma membrane (5)
